Organism: Homo sapiens
Source: Harmonizome dataset COSMIC Cell Line Gene Mutation Profiles
Set type: cell line
Association: gene-cell line associations by mutation of gene in cell line
Measurement: gene mutation by data aggregation

Genes (374):
AGAP10P, EYA1, OR7A5, MTMR7, COL15A1, OR13C2, PIK3R2, AMH, SLC6A18, POLQ, MYO10, ZNF804A, HLA-A, MARVELD2, GTPBP10, OTOG, RABGAP1L, F13A1, IL10RA, KCNF1, ZNF502, EPB41L4A, GRAMD4, EPHB3, ATP2B2,
GMNN, RGPD4, MMP26, COL4A1, XIRP2, ATP13A5, THADA, SLC39A4, PPP1R12A, AK2, EPHA4, NLRP3, GABRG2, MCCD1, INCENP, PMS1, SYCE1, FBXL17, SLC4A3, ACAD11, LGALS4, CNTN5, SYNE1, MYCN, PRDM7,
UBA6, PABPC1, EIF2AK1, ZRSR2, MMEL1, HDAC11, ANKRD6, POLRMT, TRAF3IP3, LMBRD2, GPRIN2, OSBPL3, TROAP, SORBS1, ARHGEF18, NLRP9, CUX1, TAS2R43, ZNF202, GPC5, CHD7, AKAP3, PPIE, MUC17, APPBP2,
MARCHF6, CYB561D1, GARRE1, CARD9, TRIM11, PIGL, LAD1, RASGRF1, PCDHA5, TRIML1, FMO4, SH2D3A, CCDC158, BLTP3A, PCLO, SETD2, SYT4, KNDC1, LAMA2, ADAMTS16, TUBB1, GPR151, NSMCE1, KIF7, OR13A1,
HOXA4, BIRC6, SMC5, TBC1D2, NEB, NCOA6, RBMS3, SPRY4, PALLD, NBAS, DOT1L, LRIT2, KCNN4, ASB10, DHRS7, EML5, SREK1, PAN3, DNHD1, NADK2, TRAPPC10, DAPK2, EP400, KIF19, SIPA1L1,
LIM2, PCDHB10, RASA2, HLA-DRB5, KCNB2, LILRB1, HPS1, IRAK1BP1, WDR75, MYOM2, RALGAPA2, PADI3, ZNF66, HLA-C, ZNF200, E2F4, CC2D1A, COL22A1, ACE, FAM193A, IL4, DCAF12, SEC16A, ACSS3, FCRL5,
SPATA3, GLI3, OR7G2, TP53, VARS1, OR14A2, PAXBP1, SIPA1L3, GPR35, ZFP82, MARCHF10, MMP14, CLCC1, MZT2A, MROH2A, NOTCH4, ZNF169, CAPN15, TNPO2, TNXB, ADGRB2, RERE, RNF111, ADRA1A, NDEL1,
DENND5A, DNAJC22, ZNF491, MEGF8, TRIM29, BTAF1, ACO2, LRP2, CCDC15, UBR4, RABGGTA, TTN, TUT1, GALP, CASP1, RUFY3, H3C7, TOLLIP, TMEM105, PTPRF, SLC39A12, NCOR2, LRRC15, CCNL1, ECM2,
PKD1L2, DST, GPCPD1, PPFIA4, MADD, FOXE1, ZNF423, ATP8B2, ZDBF2, ZNF253, GALNT13, PPP1R13B, KRTAP5-11, ANKRD36, INPPL1, SIGLEC10, LASP1, IL33R, CASP12, OR5A1, CARMIL1, LRBA, CD300A, ZKSCAN7, UXS1,
SRRM1, TUFM, TEP1, E2F3, SYCP3, ABCA5, MYO9B, EPS8L2, CFAP251, AGPAT3, NIBAN3, ACTL7A, SH3PXD2A, CCDC159, SPTBN4, IRF4, PHKA2, PGM5, GLIS2, FAM171B, CDCA4, DHDDS, ABCD3, SLC7A14, IGSF21,
TADA3, GGN, TECTA, ZNF492, TRPM3, PWP2, THOP1, RRM1, ADAMTS12, PLEC, ZNF7, ADAMTSL2, ZNF222, CD300E, COL7A1, GLI2, DLG2, DPY19L3, NTPCR, TFRC, UNC13A, USHBP1, HEG1, HTT, ZNF768,
ZFTRAF1, ALG10B, PTGIS, IFT52, SAXO2, USP53, CALR, SPSB3, SLC49A3, OR2L8, KRTAP10-6, PTH1R, FOXF2, KCNQ4, ISLR, CNOT3, KRTAP5-2, EHBP1L1, AHNAK, NCOR1, OR2T5, CEP83, LDHC, DGAT1, HMGN1,
HIP1, ANAPC1, TTC16, MLIP, SYNJ1, CPVL, FAM47E, BCL9L, PPM1B, TRPS1, ANKZF1, COX7A2L, TRPM5, SEC31B, RCL1, FUT3, LAMA5, SULF2, JAKMIP3, TRMT44, PRDX3, KIAA1210, WNT3A, PRDM4, ZC3HAV1,
LRRC75A, PRMT9, MLH3, TCF12, NPLOC4, TSC2, UBLCP1, TTC7B, ABCC11, HPS3, NLRP7, FMN2, SIGLEC1, AADACL2, SEMA3G, RANBP2, CD99L2, GXYLT1, EGFLAM, PAX7, ZNF518B, CAMTA2, RASA3, TCF7L2, STAT5B,
CCDC180, SGTA, ZBTB10, JUP, HELZ, ZBTB4, RNPS1, DOCK5, EXOC3L4, KIAA1671, SPTLC3, HAVCR1, SDK1, GRAMD2B, SBF2, TBC1D26, KIR3DL2, AHNAK2, ANKS3, RPL28, JPH3, FRYL, MROH1, NEK10

Set: SK-MM-2
